GO term: calcium-dependent ATPase activity
Species: Sus scrofa
Database: Gene Ontology annotations
Description: Catalysis of the reaction: ATP + H2O = ADP + phosphate. This reaction requires the presence of calcium ion (Ca2+).
Identifier: GO:0030899
Parent terms: is a ATP-dependent activity
Aspect: molecular function
Evidence codes: IEA electronic annotation

Genes annotated directly (1):
- ATP2B2 (ATPase plasma membrane Ca2+ transporting 2): enables, IEA
